Organism: Homo sapiens
Source: ChEA3 tissue library, liver
Content: genes co-expressed with the factor in samples of this tissue

Co-expressed genes (300):
RSBN1 KDM3A DHX40 NUP58 UBA6 DDX50 COPS2 UHRF2 SLK USP37 SMARCA5 AKAP10 CTDSPL2 LTN1 YEATS2 SPTY2D1 CCNT1 SAMD8 HIPK1 FEM1B RNMT EFL1 UBXN7 LNPK STXBP5
HAUS6 JMY CFAP96 ESYT2 ADAM17 HILPDA NGLY1 CEP85L RLIM SPAG9 ATM DHX15 XYLT1 RICTOR CAND1 PGM2 POLR2B SMC5 TMEM87A BCLAF1 ZBTB11 EXOC5 GPATCH2L TMF1 RNF169
RP11-155G14.5 MFAP3 SMCHD1 ZBTB43 G2E3 STRN TRIP12 ZNF292 ZBTB1 PPP4R1L DIS3 CNOT2 SETX PIKFYVE IRAK3 ADM OXSR1 UBR5 ZZZ3 AHCTF1 SLC4A7 KCTD9 UBR1 NSD3 TASOR
CUL4B ITGA5 RBAK RIC1 WDR47 MED23 SNAPC3 DDX6 RECQL GNAI3 ACAP2 DDHD2 IL1A TASOR2 LEMD3 USP25 PDS5A DDIT4 OSBPL8 HACE1 AP4E1 ZNF654 ZCCHC7 PDCD6IP TOP2B
ECPAS ADAMTS4 MEDAG WRN SCAF8 CEP192 POFUT4 PCF11 TNKS2 RAPGEF6 FXR1 GFPT2 SMARCAD1 ZMYM4 ENO2 PIGA ARHGEF19 ANGPTL4 CSF3 RANBP2 TNFAIP6 TNKS DNAJB14 BACH1 KDM5A
INHBA PJA2 PIK3C3 JAK2 LSM11 WDFY1 USP34 BTAF1 ZNF286A ATP11B NAA25 IREB2 HSPA13 ATP7A SP3 PMCH CLASP2 CEP170 SAP30 AKAP11 QKI ASCC3 DPP8 EXOC1 TEX10
STK38L PFKFB4 FBXO34 CDC27 RC3H2 VPS13C GAPVD1 TTC21B PTAR1 CHST11 PPP1R12A RSRC2 ETV3 SLC12A6 GTF3C3 WDFY3 P4HA3 PPIL4 DDX3X MAP3K4 SPTLC1 IPO5 RBM15 NUP133 RP11-437B10.1
PI15 BIRC6 TTBK2 FOXJ3 SENP6 POT1 SPRY3 PTPN1 RB1 SOCS4 TCF12 CSDE1 CEMIP MIB1 HEATR1 PRKD3 KLF7 FNIP1 USP32 USP47 FBXO42 FRYL RASSF8 TGFBI SERPINE1
OTUD4 ZFC3H1 CHD1 IER3 DPYSL4 REST MYO9A ABCE1 SKIC3 ZNF12 MTMR9 DMXL1 APC ZNF800 RNF111 ZDBF2 ZNF678 WTAP DENND4C ZNF699 DYRK3 POLR2M ZNF518B AQR CAPN7
OGA TRAPPC11 MKLN1 BZW1P2 DENND5A LEP WDR41 AGFG1 SNX13 NYAP1 MED13L KDM5B CLMP BNIP3L ATG14 G3BP2 RP11-382A20.3 MCMBP AP3B1 LATS1 ABI3BP LIMS4 RASA1 CDCA2 ZNF845
XPO4 PPP1R14C PPFIA4 RIF1 IL6 HECA ZNF197 CEBPZ MTHFD1L CEP97 RP3-425C14.6 ADPRHL1 PCNX4 YME1L1 PBRM1 NUP153 CRYBG3 WASHC4 RHCG MGA PIK3C2A SETD2 WAC ZNF451 AKT3
PLEKHA8 PPP1R15B FAR1 WAPL STC1 MINDY2 NUP54 KLHL11 TRPC1 LNPEP APAF1 PTBP3 SBNO1 HAS1 ZNF460 CPSF2 MORC3 PRRX1 VIRMA NAA15 HK2 AMPD3 R3HCC1L ZNF484 CHI3L2

Transcription factor: RLF (RLF zinc finger)
